Organism: Xenopus tropicalis
Source: Gene Ontology annotations
Aspect: molecular function
Evidence codes: IBA biological aspect of ancestor; IEA electronic annotation

Genes annotated directly (4):
- acss2 (acyl-CoA synthetase short chain family member 2, gene 1): enables, IEA
- acss2.2 (acyl-CoA synthetase short-chain family member 2, gene 2): enables, IEA
- acss1 (acyl-CoA synthetase short chain family member 1): enables, IEA
- acss3 (acyl-CoA synthetase short chain family member 3): enables, IEA; IBA

GO term: propionate-CoA ligase activity
Catalysis of the reaction: ATP + propanoate + CoA = AMP + diphosphate + propanoyl-CoA.
Identifier: GO:0050218
Parent terms: is a short-chain fatty acid-CoA ligase activity
